Set: Regulation of Lipid Metabolic Process (GO:0019216)
Species: Homo sapiens
Database: Enrichr library GO Biological Process 2026
Set type: genes annotated to a Gene Ontology biological process
Resource: http://www.geneontology.org/

Genes (58):
TM6SF2, ID2, LACTB, PPARG, MTMR3, NR1D1, IRS2, MID1IP1, CAV1, APOC1, ABCA2, APOC2, SERPINA3, PPARA, APOC3, PLCG2, MTMR2, OPA3, NR1D2, IL1B, CCDC3, PSAP, BBS4, PANK2, RARRES2,
GPS2, CIDEB, C1QTNF2, SIRT6, ANGPTL8, MBOAT7, MTMR1, PRKAG2, ADIPOR1, PLPP1, RXRA, RORC, THRSP, MTMR9, PSAPL1, ZFP69, DISP3, FGFR4, ZFP92, HNF4A, RNF213, FABP1, NPC2, TREM2, EDF1,
GNB3, MACROH2A1, ABCA7, NCOA2, RUBCNL, CERS2, PCK1, RORA
